Organism: Caenorhabditis elegans
Source: Alliance of Genome Resources disease annotations
Evidence codes: IEA electronic annotation

Associated genes (2):
- gas-1 (putative NADH dehydrogenase): implicated via orthology, IEA based on NDUFS2 (Hsa)
- nduf-2.2 (Complex I-49kD): implicated via orthology, IEA based on NDUFS2 (Hsa)

Disease: nuclear type mitochondrial complex I deficiency 6
A nuclear type mitochondrial complex I deficiency that has material basis in homozygous or compound heterozygous mutation in the NDUFS2 gene on chromosome 1q23.
Identifier: DOID:0112066
Synonyms: MC1DN6
Parent terms: is a autosomal recessive disease; is a nuclear type mitochondrial complex I deficiency
